cellular response to insulin stimulus
Rattus norvegicus, Gene Ontology annotations

Any process that results in a change in state or activity of a cell (in terms of movement, secretion, enzyme production, gene expression, etc.) as a result of an insulin stimulus. Insulin is a polypeptide hormone produced by the islets of Langerhans of the pancreas in mammals, and by the homologous organs of other organisms.

Identifier: GO:0032869
Parent terms: is a response to insulin; is a cellular response to peptide hormone stimulus
Child terms with annotated genes: insulin receptor signaling pathway (77); glucose import in response to insulin stimulus (6)
Aspect: biological process
Evidence codes: IBA biological aspect of ancestor; IDA direct assay; IEA electronic annotation; IEP expression pattern; IMP mutant phenotype; ISO sequence orthology; ISS sequence or structural similarity

Genes annotated directly (102):
- Acsl5 (acyl-CoA synthetase long-chain family member 5): involved in, IEP PMID:16198472
- Acsl6 (acyl-CoA synthetase long-chain family member 6): involved in, IEP PMID:16428347
- Adipoq (adiponectin, C1Q and collagen domain containing): acts upstream of or within, ISO | involved in, IDA PMID:21401303
- Ahsg (alpha-2-HS-glycoprotein): involved in, IEP PMID:7513166
- Akt1 (AKT serine/threonine kinase 1): acts upstream of or within, IMP PMID:17715136; ISO | involved in, IDA PMID:9005851; IDA PMID:9065430; ISS; IEA; 1 more
- Akt2 (AKT serine/threonine kinase 2): acts upstream of or within, IMP PMID:17715136 | involved in, IEA; ISO
- Akt3 (AKT serine/threonine kinase 3): acts upstream of or within, IMP PMID:17715136 | involved in, IEA
- Alas1 (5'-aminolevulinate synthase 1): involved in, IEP PMID:11716532
- Aldob (aldolase, fructose-bisphosphate B): involved in, IEP PMID:9473304
- Apobec1 (apolipoprotein B mRNA editing enzyme catalytic subunit 1): involved in, IEP PMID:9667237
- Aprt (adenine phosphoribosyl transferase): involved in, IEP PMID:2185659
- Azgp1 (alpha-2-glycoprotein 1, zinc-binding): involved in, IEP PMID:30950934
- Ca3 (carbonic anhydrase 3): involved in, IEP PMID:15500001
- Cbs (cystathionine beta synthase): involved in, IEP PMID:12198128
- Ccl2 (C-C motif chemokine ligand 2): involved in, IEP PMID:17180354
- Ccnd2 (cyclin D2): involved in, IEP PMID:16210359
- Cd36 (CD36 molecule): involved in, IEP PMID:19273501
- Cd36l1 (CD36 molecule like 1): involved in, IEP PMID:19273501
- Cdk2 (cyclin dependent kinase 2): involved in, IDA PMID:15994754
- Ceacam1 (CEA cell adhesion molecule 1): involved in, IDA PMID:7626603
- Cflar (CASP8 and FADD-like apoptosis regulator): involved in, IEP PMID:18292530
- Clasp2 (cytoplasmic linker associated protein 2): involved in, IEP PMID:22992739
- Cyfip1 (cytoplasmic FMR1 interacting protein 1): involved in, IMP PMID:16260607
- Dlc1 (DLC1 Rho GTPase activating protein): involved in, IEP PMID:16338927
- Drd1 (dopamine receptor D1): involved in, IEP PMID:12707290
- Eef2k (eukaryotic elongation factor-2 kinase): involved in, IEP PMID:9841860
- Egr1 (early growth response 1): involved in, IEP PMID:12970165
- Erbb3 (erb-b2 receptor tyrosine kinase 3): involved in, IEP PMID:9389501
- Errfi1 (ERBB receptor feedback inhibitor 1): involved in, IEP PMID:15358516
- Fbp1 (fructose-bisphosphatase 1): involved in, IEP PMID:2847161; IEP PMID:9530152
- Foxe1 (forkhead box E1): involved in, IEP PMID:9214635
- G6pc1 (glucose-6-phosphatase catalytic subunit 1): involved in, IEP PMID:19579180
- Gck (glucokinase): involved in, IDA PMID:17470517
- Gclc (glutamate-cysteine ligase, catalytic subunit): involved in, IEP PMID:15169830
- Gfpt1 (glutamine fructose-6-phosphate transaminase 1): involved in, IEP PMID:10604279
- Ghr (growth hormone receptor): involved in, IEP PMID:18040895
- Gpam (glycerol-3-phosphate acyltransferase, mitochondrial): involved in, IDA PMID:18167308
- Gpt (glutamic--pyruvic transaminase): involved in, IEP PMID:25865565
- Gpt2 (glutamic--pyruvic transaminase 2): involved in, IEP PMID:25865565
- Grb14 (growth factor receptor bound protein 14): involved in, IMP PMID:14623073
- Gstp1 (glutathione S-transferase pi 1): involved in, IEP PMID:1908848
- H2az1 (H2A.Z variant histone 1): involved in, IDA PMID:24471919
- Hif1a (hypoxia inducible factor 1 subunit alpha): involved in, IEP PMID:16506055
- Hmgcs2 (3-hydroxy-3-methylglutaryl-CoA synthase 2): involved in, IEP PMID:12027802
- Hnrnpk (heterogeneous nuclear ribonucleoprotein K): involved in, IDA PMID:15485813; IEP PMID:16837467; IEP PMID:21291866
- Hprt1 (hypoxanthine phosphoribosyltransferase 1): involved in, IEP PMID:2185659
- Hsd3b1 (hydroxy-delta-5-steroid dehydrogenase, 3 beta- and steroid delta-isomerase 1): involved in, IEP PMID:2177628
- Igf1 (insulin-like growth factor 1): involved in, IEP PMID:20013160
- Igf1r (insulin-like growth factor 1 receptor): acts upstream of or within, ISO | involved in, IEP PMID:20013160; IEA
- Insig1 (insulin induced gene 1): involved in, IEP PMID:19299314; IBA
- Irs1 (insulin receptor substrate 1): acts upstream of or within, ISO | involved in, ISO
- Irs2 (insulin receptor substrate 2): acts upstream of or within, ISO | involved in, IDA PMID:22912850; IEA; ISO
- LOC134486712 (platelet glycoprotein 4-like): involved in, IEP PMID:19273501
- Lpin1 (lipin 1): acts upstream of or within, ISO | involved in, IDA PMID:11792863
- Muc4 (mucin 4, cell surface associated): involved in, IEP PMID:10980611
- Myc (MYC proto-oncogene, bHLH transcription factor): involved in, IEP PMID:2200903
- Nos3 (nitric oxide synthase 3): involved in, IEP PMID:29055722
- Ogt (O-linked N-acetylglucosamine (GlcNAc) transferase): involved in, IEP PMID:15561949
- Pak1 (p21 (RAC1) activated kinase 1): involved in, IDA PMID:8702668
- Pax6 (paired box 6): involved in, IEP PMID:18189319
- Pck1 (phosphoenolpyruvate carboxykinase 1): involved in, IEP PMID:21519922; IEP PMID:9530152; ISS; IBA; 1 more
- Pcsk9 (proprotein convertase subtilisin/kexin type 9): involved in, IDA PMID:16407292; IEA; ISO
- Pik3r1 (phosphoinositide-3-kinase regulatory subunit 1): involved in, IEP PMID:18922131; ISS; ISO
- Pklr (pyruvate kinase L/R): involved in, IDA PMID:9395079; IBA
- Pla2g1b (phospholipase A2 group IB): involved in, ISO; ISS PMID:1918029
- Pnpla3 (patatin like domain 3, 1-acylglycerol-3-phosphate O-acyltransferase): involved in, IEP PMID:19619606
- Pparg (peroxisome proliferator-activated receptor gamma): acts upstream of or within, ISO | involved in, ISS; ISO
- Ppat (phosphoribosyl pyrophosphate amidotransferase): involved in, IEP PMID:2185659
- Ppp2ca (protein phosphatase 2 catalytic subunit alpha): involved in, IEP PMID:11884620
- Prkcd (protein kinase C, delta): involved in, IEP PMID:17046201
- Prkci (protein kinase C, iota): involved in, IMP PMID:12975478; IBA; IEA; ISO
- Prkcz (protein kinase C, zeta): involved in, IMP PMID:16525020; IBA
- Pten (phosphatase and tensin homolog): involved in, IDA PMID:12700235
- Ptpn1 (protein tyrosine phosphatase, non-receptor type 1): involved in, IEP PMID:18456732
- Rab13 (RAB13, member RAS oncogene family): involved in, IMP PMID:21041651
- Rab8a (RAB8A, member RAS oncogene family): involved in, IMP PMID:21041651
- Rarres2 (retinoic acid receptor responder 2): involved in, IEP PMID:23328001
- Rasgrf1 (RAS protein-specific guanine nucleotide-releasing factor 1): involved in, IEP PMID:19002579
- Rps6kb1 (ribosomal protein S6 kinase B1): acts upstream of or within, ISO | involved in, IBA
- Rxra (retinoid X receptor alpha): involved in, IEP PMID:9555940
- Serpine1 (serpin family E member 1): involved in, IEP PMID:10590062
- Sgk1 (serum/glucocorticoid regulated kinase 1): acts upstream of or within, IMP PMID:17715136
- Shc1 (SHC adaptor protein 1): involved in, IEP PMID:11884620
- Slc22a12 (solute carrier family 22 member 12): involved in, IEP PMID:28679589
- Slc29a2 (solute carrier family 29 member 2): involved in, IEP PMID:17537394
- Slc2a4 (solute carrier family 2 member 4): acts upstream of or within, ISO | involved in, IEP PMID:20868366; IEA; IBA; ISO
- Slc9a1 (solute carrier family 9 member A1): involved in, IDA PMID:20868366
- Sp1 (Sp1 transcription factor): involved in, IDA (occurs in cardiac muscle cell) PMID:26908121
- Src (SRC proto-oncogene, non-receptor tyrosine kinase): involved in, IEP PMID:19952103
- Srd5a1 (steroid 5 alpha-reductase 1): involved in, IEP PMID:20810561
- Srebf1 (sterol regulatory element binding transcription factor 1): involved in, IEP PMID:10207099; IEP PMID:19158095; IEP PMID:24458133
- Srsf5 (serine and arginine rich splicing factor 5): involved in, IEP PMID:7686911
- Star (steroidogenic acute regulatory protein): involved in, IEP PMID:17023532
- Stat1 (signal transducer and activator of transcription 1): involved in, IDA PMID:15749807
- Stat4 (signal transducer and activator of transcription 4): involved in, IDA PMID:15749807
- Tat (tyrosine aminotransferase): involved in, IEP PMID:2575213
- Tbc1d4 (TBC1 domain family, member 4): acts upstream of or within, ISO | involved in, IDA PMID:21454690; IEA; ISO
- Trarg1 (trafficking regulator of GLUT4 (SLC2A4) 1): acts upstream of or within, ISO | involved in, ISS; IBA; ISO
- Ube2b (ubiquitin-conjugating enzyme E2B): involved in, IEP PMID:8048511
- Ucp2 (uncoupling protein 2): involved in, IEP PMID:18079609
- Vldlr (very low density lipoprotein receptor): involved in, IEP PMID:15878964
- Ywhag (tyrosine 3-monooxygenase/tryptophan 5-monooxygenase activation protein, gamma): involved in, IDA PMID:21454690

Genes annotated directly: involved in, ISO (16):
Capn10 Cpeb2 Dennd4c Dpep1 Enpp1 Gsk3a Hdac9 Insr Pdpk1 Prkdc Rhoq Slc25a33 Sorbs1 Uchl3 Usf1 Xbp1

Genes annotated directly: involved in, IEA; ISO (11):
- Eprs1 (glutamyl-prolyl-tRNA synthetase 1)
- Got1 (glutamic-oxaloacetic transaminase 1)
- Inpp5k (inositol polyphosphate-5-phosphatase K)
- Kat2b (lysine acetyltransferase 2B)
- Parp1 (poly (ADP-ribose) polymerase 1)
- Pik3ca (phosphatidylinositol-4,5-bisphosphate 3-kinase, catalytic subunit alpha)
- Pou4f2 (POU class 4 homeobox 2)
- Rb1 (RB transcriptional corepressor 1)
- Slc39a14 (solute carrier family 39 member 14)
- Syap1 (synapse associated protein 1)
- Trib3 (tribbles pseudokinase 3)

Genes annotated directly: involved in, IBA (5):
LOC120102490, Pkm, Pkml1, Lpin2, Insig2

Genes annotated directly: involved in, ISS; ISO (9):
- Rab10 (RAB10, member RAS oncogene family)
- Cpeb1 (cytoplasmic polyadenylation element binding protein 1)
- Zfp36l1 (zinc finger protein 36, C3H type-like 1)
- Mtor (mechanistic target of rapamycin kinase)
- Bglap (bone gamma-carboxyglutamate protein)
- Pik3r2 (phosphoinositide-3-kinase regulatory subunit 2)
- Myo5a (myosin VA)
- Gpld1 (glycosylphosphatidylinositol specific phospholipase D1)
- Mapkap1 (MAPK associated protein 1)

Genes annotated directly: acts upstream of or within, ISO (7):
Wdtc1, Ghrhr, Vamp2, Gh1, Ghsr, Tsc2, Lep

Genes annotated directly: involved in, ISS; IEA; ISO (4):
- Rab31 (RAB31, member RAS oncogene family)
- Inhbb (inhibin subunit beta B)
- Otop1 (otopetrin 1)
- Foxo1 (forkhead box O1)

Further genes annotated to more specific terms (58):
Apc Appl1 Bcar1 Bcar3 Blvra C2cd5 Cav2 Col6a1 Csrp3 Dnai1 Eif4ebp1 Eif4ebp2 Fer Foxc2 Foxo4 Grb10 Grb2 Gsk3b Hmga1 Hras Igf2 Igfbp1 Ins1 Ins2 Insrr
Irs3 Irs4 Map2k1 Mapk1 Mapk3 Mtcl2 Mup4l1 Ndel1 Nr1h3 Obp2a Pde3b Pdk2 Pdk4 Phip Pik3r3 Ptpn2 Ptpra Raf1 Rpe65 Sgcb Sh2b2 Sik2 Slc27a1 Slc27a4 Slc2a8
Smarcc1 Socs7 Sos1 Sos2 Stxbp4 Wdr6 Zdhhc7 Zfp106
